Organism: Rattus norvegicus
Source: Rat Genome Database disease ontology annotations
Evidence codes: IEP expression pattern

Genes annotated directly (20):
- Fgf2 (fibroblast growth factor 2): IEP PMID:9183688
- Smad7 (SMAD family member 7): IEP PMID:17166487
- Mme (membrane metallo-endopeptidase): IEP PMID:8201016
- Gfra1 (GDNF family receptor alpha 1): IEP PMID:10407179
- Smad3 (SMAD family member 3): IEP PMID:17166487
- Txnrd1 (thioredoxin reductase 1): IEP PMID:19833109
- Mcam (melanoma cell adhesion molecule): IEP PMID:10076889
- Smad4 (SMAD family member 4): IEP PMID:17166487
- Smad1 (SMAD family member 1): IEP PMID:17166487
- Aif1 (allograft inflammatory factor 1): IEP PMID:9698327
- Fgfr1 (Fibroblast growth factor receptor 1): IEP PMID:9183688
- Acvr1b (activin A receptor type 1B): IEP PMID:9013782
- Csnk2b (casein kinase 2 beta): IEP PMID:11068334
- Smad2 (SMAD family member 2): IEP PMID:17166487
- Il1r1 (interleukin 1 receptor type 1): IEP PMID:11311987
- Ret (ret proto-oncogene): IEP PMID:10407179
- Prkaca (protein kinase cAMP-activated catalytic subunit alpha): IEP PMID:7769990
- Adamts1 (ADAM metallopeptidase with thrombospondin type 1 motif, 1): IEP PMID:11311987
- Smad9 (SMAD family member 9): IEP PMID:17166487
- Prkacb (protein kinase cAMP-activated catalytic subunit beta): IEP PMID:7769990

Disease: Hypoglossal Nerve Injuries
Traumatic injuries to the HYPOGLOSSAL NERVE.
Identifier: DOID:9001929
Synonyms: cranial nerve XII injury; Hypoglossal Nerve Avulsion; Hypoglossal Nerve Avulsions; Hypoglossal Nerve Contusion; Hypoglossal Nerve Contusions; Hypoglossal Nerve Injury
Parent terms: is a hypoglossal nerve disease; is a Cranial Nerve Injuries
